GO term: arachidonate binding
Species: Bos taurus
Database: Gene Ontology annotations
Description: Binding to arachidonic acid, a straight chain fatty acid with 20 carbon atoms and four double bonds per molecule. Arachidonic acid is the all-Z-(5,8,11,14)-isomer.
Identifier: GO:0050544
Synonyms: arachidonic acid binding
Parent terms: is a icosanoid binding; is a icosatetraenoic acid binding
Aspect: molecular function
Evidence codes: IEA electronic annotation; ISS sequence or structural similarity

Genes annotated directly (2):
- TMEM175 (transmembrane protein 175): enables, IEA; ISS
- ALOX5AP (arachidonate 5-lipoxygenase activating protein): enables, ISS
